Set: VRK1
Species: Homo sapiens
Database: Harmonizome dataset PhosphoSitePlus Substrates of Kinases
Description: vaccinia related kinase 1. This gene encodes a member of the vaccinia-related kinase (VRK) family of serine/threonine protein kinases. This gene is widely expressed in human tissues and has increased expression in actively dividing cells, such as those in testis, thymus, fetal liver, and carcinomas. Its protein localizes to the nucleus and has been shown to promote the stability and nuclear accumulation of a transcriptionally active p53 molecule and, in vitro, to phosphorylate Thr18 of p53 and reduce p53 ubiquitination. This gene, therefore, may regulate cell proliferation. This protein also phosphorylates histone, casein, and the transcription factors ATF2 (activating transcription factor 2) and c-JUN. [provided by RefSeq, Jul 2008] (NCBI Entrez Gene Database, 7443)
Link: http://www.ncbi.nlm.nih.gov/gene/7443
Set type: kinase
Association: substrate-kinase associations from low-throughput or high-throughput phosphoproteomics data
Measurement: association by data aggregation

Genes (7):
- ATF2 (activating transcription factor 2)
- BANF1 (barrier to autointegration nuclear assembly factor 1)
- COIL (coilin)
- H3C1 (H3 clustered histone 1)
- JUN (Jun proto-oncogene, AP-1 transcription factor subunit)
- TP53 (tumor protein p53)
- VRK1 (VRK serine/threonine kinase 1)
